# Noonan syndrome

Organism: Rattus norvegicus
Source: Rat Genome Database disease ontology annotations
Evidence codes: ISO sequence orthology; ISS sequence or structural similarity

A RASopathy that is characterized by mildly unusual facial features, short stature, heart defects, bleeding problems, skeletal malformations, and many other signs and symptoms.

Genes annotated directly (29):
- F11 (coagulation factor XI): ISO PMID:3354599
- Igfals (insulin-like growth factor binding protein, acid labile subunit): ISO PMID:16263833
- Snapc5 (small nuclear RNA activating complex, polypeptide 5): ISO from ClinVar PMID:28492532
- Serpine1 (serpin family E member 1): ISO PMID:20686427
- Kras (KRAS proto-oncogene, GTPase): ISO from ClinVar PMID:10590419; ISO PMID:16474405; ISO from CTD PMID:17468812; 1 more
- Lztr1 (leucine zipper like post translational regulator 1): ISO from ClinVar PMID:16199547; ISO PMID:30872527; ISO PMID:31825158; 1 more
- Sos2 (SOS Ras/Rho guanine nucleotide exchange factor 2): ISO from ClinVar PMID:25741868
- Braf (B-Raf proto-oncogene, serine/threonine kinase): ISO from ClinVar PMID:11313766; ISO from CTD PMID:17703371
- Shoc2 (SHOC2 leucine-rich repeat scaffold protein): ISO from CTD PMID:19684605; ISO from ClinVar PMID:19684605
- Rasa2 (RAS p21 protein activator 2): ISO PMID:25049390; ISO from ClinVar PMID:25741868
- Plg (plasminogen): ISO PMID:20686427
- Nras (NRAS proto-oncogene, GTPase): ISO from ClinVar PMID:10598665; ISO from ClinVar PMID:17671181; ISO from CTD PMID:19966803
- Spred1 (sprouty-related, EVH1 domain containing 1): ISO from ClinVar PMID:28492532
- Rras (RAS related): ISO from ClinVar PMID:17576681
- Ppp1cb (protein phosphatase 1 catalytic subunit beta): ISO from ClinVar PMID:25741868
- Rras2 (RAS related 2): ISO from ClinVar PMID:17656362
- Raf1 (Raf-1 proto-oncogene, serine/threonine kinase): ISO from ClinVar PMID:11447113; ISO from CTD PMID:17603482; ISO PMID:17603482; 3 more
- Epha2 (Eph receptor A2): ISO from CTD PMID:22845314
- Apaf1 (apoptotic peptidase activating factor 1): ISS from MouseDO
- Map2k2 (mitogen activated protein kinase kinase 2): ISO from ClinVar PMID:17366577; ISO from CTD PMID:17703371
- Ptpn11 (protein tyrosine phosphatase, non-receptor type 11): ISO from ClinVar PMID:000037664; ISO PMID:11992261; ISO from CTD PMID:15273746; 3 more
- Sos1 (SOS Ras/Rac guanine nucleotide exchange factor 1): ISO from ClinVar PMID:11333268; ISO from CTD PMID:17603482; ISO PMID:20683980
- Plat (plasminogen activator, tissue type): ISO PMID:20686427
- Rit1 (Ras-like without CAAX 1): ISO from ClinVar PMID:23765226; ISO PMID:25049390; ISO PMID:26714497; 3 more
- Hras (HRas proto-oncogene, GTPase): ISO from CTD PMID:17703371
- Map2k1 (mitogen activated protein kinase kinase 1): ISO from ClinVar PMID:17366577; ISO from CTD PMID:17703371
- Lrrc56 (leucine rich repeat containing 56): ISO from ClinVar PMID:11150980
- Igf1 (insulin-like growth factor 1): ISO PMID:22371576 | treatment, ISO PMID:16263833
- Kat6b (lysine acetyltransferase 6B): ISO PMID:21804188; ISS from MouseDO

Genes annotated directly: ISO from ClinVar (4):
- Arid1b (AT-rich interaction domain 1B)
- Cbl (Cbl proto-oncogene)
- Crebbp (CREB binding lysine acetyltransferase)
- Erf (Ets2 repressor factor)

Further genes annotated to more specific terms (9):
Gjb2, Mapk1, Mras, Nf1, Nod2, Pts, Rala, Spred2, Ywhaz

Identifier: DOID:3490
Synonyms: familial Turner syndrome; female pseudo Turner syndrome; male Turner's syndrome; Male Turner Syndrome; Noonan's syndrome; Noonan Ehmke Syndrome
Parent terms: is a monogenic disease; is a RASopathy; is a congenital heart disease; is a connective tissue disease; is a Craniofacial Abnormalities
Child terms with annotated genes: Noonan syndrome 1 (16); Noonan syndrome 2 (1); Noonan syndrome 3 (4); Noonan syndrome 4 (1); Noonan syndrome 5 (1); Noonan syndrome 6 (1); Noonan syndrome 7 (1); Noonan syndrome 8 (1); Noonan syndrome 9 (1); Noonan syndrome 10 (1); neurofibromatosis-Noonan syndrome (3); Noonan syndrome 13 (1); Noonan syndrome 11 (1); Noonan syndrome 12 (1); Noonan Syndrome 14 (1); Noonan Like Syndrome (7)
